Organism: Mus musculus
Source: miEAA, miRWalk GO mature

microRNAs (13):
- mmu-let-7e
- mmu-let-7e-5p
- mmu-miR-124-3p
- mmu-miR-127-3p
- mmu-miR-146a-5p
- mmu-miR-15a-5p
- mmu-miR-19b-3p
- mmu-miR-22-3p
- mmu-miR-301b-3p
- mmu-miR-30e-5p
- mmu-miR-324-3p
- mmu-miR-425-5p
- mmu-miR-9-5p

microRNA set: GO0009617 response to bacterium
